Chronic neurovisceral acid sphingomyelinase deficiency
Homo sapiens, Orphanet rare diseases and associated genes

A rare acid sphingomyelinase deficiency characterized by mild to massive hepatosplenomegaly, hypersplenism leading to thrombocytopenia, interstitial lung disease, dyslipidemia and central nervous system manifestations (including developmental delay, intellectual disability and ataxia). Some affected individuals may present with coarse facial features.

Identifier: ORPHA:618891
Parent terms: is a Acid sphingomyelinase deficiency; is a Rare hypercholesterolemia; is a Sphingolipidosis with epilepsy; is a Neurometabolic disease

Associated genes (1):
- SMPD1 (sphingomyelin phosphodiesterase 1): disease-causing germline mutation(s), PMID:15877209 PMID:28406489
